# microtubule severing ATPase activity

Organism: Arabidopsis thaliana
Source: Gene Ontology annotations
Aspect: molecular function
Evidence codes: IBA biological aspect of ancestor; IEA electronic annotation

Catalysis of the reaction: ATP + H2O = ADP + phosphate. Catalysis of the severing of a microtubule at a specific spot along its length, coupled to the hydrolysis of ATP.

Genes annotated directly (3):
- AT3G27120 (P-loop containing nucleoside triphosphate hydrolases superfamily protein): enables, IBA
- AT2G45500 (AAA-type ATPase family protein): enables, IEA; IBA
- ERH3 (P-loop containing nucleoside triphosphate hydrolases superfamily protein): enables, IEA; IBA

Identifier: GO:0008568
Synonyms: ATP phosphohydrolase (tubulin-dimerizing); microtubule-severing ATPase activity
Parent terms: is a polypeptide conformation or assembly isomerase activity; is a catalytic activity, acting on a protein; is a ATP-dependent activity; is a microtubule destabilizing activity
